# CTNNB1 (catenin beta 1) (part 2 of 2)

Organism: Homo sapiens
Source: GTRD 20.06
Method: at least one ChIP-seq meta-cluster of the factor in the promoter, -1000 to +100 bp from the transcription start site

Bound genes, continued:
KATNIP, KAZALD1, KAZALD1-DT, KBTBD3, KBTBD4, KBTBD6, KBTBD6-DT, KBTBD7, KCMF1, KCNAB2, KCNB1, KCNC1, KCNC2, KCNG1, KCNH1, KCNH6, KCNIP1-AS1, KCNIP2-AS1, KCNIP4, KCNJ11, KCNK12, KCNK5, KCNQ2, KCNQ4, KCNS2,
KCTD10, KCTD11, KCTD16, KCTD2, KCTD20, KCTD5, KDF1, KDM1B, KDM2A, KDM3B, KDM5A, KDM7A, KDM7A-DT, KDSR, KDSR-DT, KEAP1, KIAA0232, KIAA0319L, KIAA0586, KIAA1191, KIAA1586, KIF17, KIF18B, KIF1B, KIF21A,
KIF22, KIF3A, KIN, KITLG, KLF10, KLF4, KLHDC1, KLHDC4, KLHDC7A, KLHL11, KLHL2, KLHL20, KLHL22, KLHL26, KLHL27, KLHL8, KLHL9, KLLN, KMT2A, KMT2C, KMT5A, KMT5B, KNSTRN, KNTC1, KPNA1,
KPNA2, KRABD2, KRIT1, KRR1, KRT8, KRT80, KSR2, KTI12, KYAT1, L3MBTL1, LACC1, LACTB, LACTB2, LAMA3, LAMP1, LANCL1, LARGE1, LARGE2, LARP1B, LARP4B, LARP6, LARP7, LARS1, LAS1L, LAT2,
LCA5L, LCN10, LCN9, LCORL, LDOC1, LEF1-AS1, LEMD2, LENG8, LENG8-AS1, LENG9, LEPR, LEPROT, LFNG, LHFPL4, LHFPL5, LHFPL6, LHX3, LHX4, LIFR, LIFR-AS1, LIG4, LIMD1, LIMK1, LIN28B-AS1, LIN37,
LIN7C, LINC-PINT, LINC00310, LINC00472, LINC00485, LINC00536, LINC00562, LINC00620, LINC00667, LINC00680, LINC00870, LINC00886, LINC00937, LINC00958, LINC01011, LINC01089, LINC01101, LINC01124, LINC01159, LINC01168, LINC01322, LINC01359, LINC01431, LINC01485, LINC01494,
LINC01526, LINC01547, LINC01586, LINC01635, LINC01686, LINC01700, LINC01775, LINC01780, LINC01819, LINC01852, LINC02135, LINC02259, LINC02593, LINC02846, LINC02848, LINC02851, LINC02872, LINC02980, LINC03009, LINC03014, LINC03015, LINC03040, LINC03052, LITATS1, LIX1L,
LIX1L-AS1, LLGL2, LMAN2, LMBR1, LMBRD1, LMLN, LMNB1, LMNB1-DT, LMX1B-DT, LNC-LBCS, LNCOC1, LOC100130612, LOC100131496, LOC100420879, LOC100421257, LOC100422399, LOC100422497, LOC100507250, LOC100996660, LOC101927344, LOC101927557, LOC101927605, LOC101927708, LOC101928188, LOC101928796,
LOC101929536, LOC102723305, LOC105369147, LOC105369885, LOC105370947, LOC105370969, LOC105371574, LOC105372295, LOC105372430, LOC105372480, LOC105372705, LOC105375992, LOC105376060, LOC105377858, LOC107984643, LOC107984948, LOC107985535, LOC124900193, LOC124900275, LOC124900339, LOC124903629, LOC124904039, LOC124904411, LOC124904795, LOC124905119,
LOC124907890, LOC124909376, LOC124909425, LOC127814295, LOC646012, LOC729732, LOXL3, LPCAT1, LPIN1, LPXN, LRATD2, LRIG3, LRIG3-DT, LRMDA, LRP11, LRP12, LRP2, LRP3, LRRC10B, LRRC14, LRRC15, LRRC23, LRRC24, LRRC28, LRRC37A3,
LRRC37A5P, LRRC40, LRRC41, LRRC49, LRRC51, LRRC57, LRRC61, LRRC75B, LRRC8A, LRRIQ3, LRSAM1, LSG1, LSM10, LSM14A, LSM14B, LSM2, LSM5, LSM8, LSR, LTAP1, LTB4R2, LTBP3, LTBP4, LTBR, LTN1,
LTV1, LUC7L, LUC7L2, LUCAT1, LUZP1, LYPLA2, LYPLAL1, LYPLAL1-DT, LYRM1, LYRM2, LYRM7, LYRM9, LYSMD1, LZIC, LZTFL1, LZTR1, LZTS2, LZTS3, MACF1, MACROH2A1, MAD1L1, MAD2L1, MAD2L1BP, MADCAM1, MADD,
MAF1, MAFA, MAFB, MAFF, MAGEH1, MAGIX, MAGOH, MAGOHB, MAIP1, MAK16, MALAT1, MALT1, MALT1-AS1, MAML3, MAN1A2, MAN2A2, MAN2C1, MANBAL, MANEAL, MAOA, MAP1LC3B, MAP2, MAP2K2, MAP2K4, MAP3K1,
MAP3K11, MAP3K13, MAP3K3, MAP3K4, MAP3K7, MAPK14, MAPK1IP1L, MAPK7, MAPK8IP2, MAPK8IP3, MAPKAP1, MAPKAPK5, MAPKAPK5-AS1, MAPKBP1, MARCHF4, MARCHF6, MARCHF7, MARK2, MARK4, MAST1, MAT2A, MAT2B, MATN1, MATR3, MAU2,
MAX, MAZ, MB, MBD2, MBD4, MBD6, MBLAC2, MBNL1, MBNL3, MBOAT2, MBTPS1, MBTPS2, MC1R, MC5R, MCAT, MCCC2, MCEE, MCF2L, MCM2, MCM3AP, MCM4, MCM7, MCM8-AS1, MCMBP, MCOLN3,
MCRIP1, MCRIP2, MCRS1, MCTP2, MCTS1, MCTS2, MCU, MDFI, MDH1, MDH1B, MDH2, MDK, MECR, MED1, MED12L, MED13, MED14, MED16, MED22, MED23, MED25, MED27, MED28, MED4, MED9,
MEF2A, MEIG1, MEIS2, MELTF, MELTF-AS1, MEMO1, MEMO1P4, MESD, Metazoa_SRP, METRNL, METTL15, METTL16, METTL25, METTL25B, METTL26, METTL2B, METTL3, METTL5, METTL8, METTL9, MEX3C, MFAP3, MFN2, MFSD11, MFSD12,
MFSD2A, MFSD8, MGA, MGAT1, MGC16275, MGME1, MGRN1, MIA3, MICAL1, MICAL3, MICB, MICOS10, MICOS10-DT, MICOS13, MICU2, MICU3, MIDN, MIEF1, MIEF2, MIER1, MIER2, MIMS1, MINK1, MINPP1, MIR1205,
MIR1288, MIR1302-3, MIR132, MIR135B, MIR153-1, MIR181A2HG, MIR203A, MIR205HG, MIR210, MIR210HG, MIR2113HG, MIR22HG, MIR3180-5, MIR3188, MIR3190, MIR340, MIR3613, MIR3678, MIR378D2HG, MIR3928, MIR4470, MIR4482, MIR4488, MIR4492, MIR4500HG,
MIR4512, MIR4515, MIR4519, MIR4521, MIR4522, MIR4530, MIR4536-1, MIR4634, MIR4716, MIR4734, MIR5089, MIR5696, MIR5708, MIR584, MIR6737, MIR6876, MIR7-3, MIR7-3HG, MIR762HG, MIR770, MIR9-3HG, MIR933, MIS18A, MIS18BP1, MITD1,
MITF, MIX23, MIXL1, MKKS, MKLN1, MKNK1, MKRN2, MKS1, MLEC, MLF2, MLH1, MLLT1, MLNR, MLST8, MLXIPL, MMADHC, MME, MMP17, MMS22L, MMUT, MNAT1, MNT, MOB1A, MOB1B, MOB3C,
MOB4, MOCOS, MOCS3, MORF4L1, MORF4L2, MOSPD2, MOV10, MPC1, MPC2, MPDU1, MPDU1-AS1, MPDZ, MPG, MPHOSPH10, MPHOSPH10P1, MPLKIP, MPND, MPPE1, MRE11, MRM1, MRM3, MROH1, MROH8, MRPL1, MRPL12,
MRPL13, MRPL15, MRPL16, MRPL20-AS1, MRPL21, MRPL3, MRPL30, MRPL39, MRPL4, MRPL40, MRPL44, MRPL45, MRPL46, MRPL48, MRPL50, MRPL51, MRPL52, MRPL55, MRPL57, MRPL58, MRPL9, MRPS11, MRPS14, MRPS15, MRPS18B,
MRPS18C, MRPS2, MRPS22, MRPS23, MRPS24, MRPS25, MRPS31, MRPS31P5, MRPS34, MRPS6, MRPS7, MRRF, MRS2, MRTFA, MRTFB, MRTO4, MSH5, MSH5-SAPCD1, MSL2, MSRA, MT-CO1, MT-CO2, MT-ND4, MT-RNR1, MT-RNR2,
MT-TA, MT-TC, MT-TD, MT-TF, MT-TN, MT-TQ, MT-TV, MT-TW, MT-TY, MT2A, MTA2, MTAP, MTATP6P1, MTATP8P1, MTBP, MTCH1, MTCH2, MTCO2P12, MTCP1, MTDH, MTERF3, MTERF4, MTF1, MTF2, MTFR1L,
MTG1, MTG2, MTHFD1, MTHFD1L, MTHFD2, MTHFD2L, MTHFSD, MTIF2, MTMR10, MTMR2, MTMR4, MTND2P28, MTOR, MTRES1, MTREX, MTRF1, MTRF1L, MUCL1, MUTYH, MXD3, MYB, MYBBP1A, MYBL1, MYC, MYEF2,
MYL12-AS1, MYL12A, MYL12B, MYLIP, MYLK, MYNN, MYO15A, MYO18B, MYO19, MYO1A, MYO5A, MYO5C, MYO9B, MYSM1, MZF1, N4BP3, NAA20, NAA25, NAA35, NAA38, NAA60, NAA80, NAB1, NACA, NACC2,
NAE1, NAGLU, NALCN, NAMPT, NAMPT-AS1, NANOS3, NANP, NANS, NAPB, NAPEPLD, NARS1, NAT10, NAV2, NBPF11, NBPF12, NCAM2, NCAPD2, NCAPG, NCAPG2, NCBP3, NCDN, NCKAP1, NCOA3, NCOA4, NCOA5,
NCOR2, NDEL1, NDRG1, NDST2, NDUFA10, NDUFA11, NDUFA12, NDUFA3, NDUFA7, NDUFAF1, NDUFAF3, NDUFAF5, NDUFAF6, NDUFB1, NDUFB3, NDUFB6, NDUFB7, NDUFB9, NDUFC1, NDUFC2, NDUFC2-KCTD14, NDUFS2, NDUFS3, NDUFS7, NDUFS8,
NDUFV1, NDUFV1-DT, NDUFV2, NDUFV2-AS1, NDUFV3, NEAT1, NECAB2, NECAB3, NECAP1, NEIL3, NEK10, NEK2, NEK4, NELFA, NELFB, NELFCD, NELFE, NELL2, NENFP3, NET1, NEURL2, NEUROD4, NFATC1, NFATC2, NFATC3,
NFATC4, NFE2, NFE2L2, NFIC, NFKB2, NFKBIB, NFKBID, NFKBIE, NFKBIZ, NFYC, NGFR, NHLRC3, NIBAN1, NIBAN2, NICN1, NIF3L1, NINL, NIPBL, NKAIN1, NKAIN4, NKAPD1, NKAPP1, NKD1, NKIRAS1, NKPD1,
NKRF, NKTR, NLRP14, NLRX1, NMBR, NMD3, NME1, NME1-NME2, NME4, NME5, NMNAT1, NMRAL1, NMT1, NMU, NOC3L, NOC4L, NOCT, NOD1, NODAL, NOL10, NOL11, NOL12, NOL3, NOL4L, NOL8,
NOL9, NOLC1, NOM1, NOP14, NOP16, NOP56, NOP9, NORAD, NOS2P4, NOSIP, NOTUM, NOXA1, NPAS3, NPDC1, NPHP3, NPHP3-AS1, NPLOC4, NPM1, NPM3, NPPB, NPR3, NPRL3, NPTN, NPTX2, NQO2,
NR1H2, NR1H3, NR2E3, NRARP, NRAV, NRBF2, NRBP1, NRDC, NREP, NRM, NRXN1, NRXN1-DT, NSA2, NSD2, NSDHL, NSFL1C, NSG2, NSL1, NSMCE1, NSMCE2, NSMCE4A, NSMF, NSRP1, NSUN3, NSUN4,
NSUN6, NSUN7, NT5C2, NT5C3A, NTN4, NUB1, NUBP1, NUBPL, NUCLEOLIN, NUDCD2, NUDCD3, NUDT13, NUDT19, NUDT2, NUDT5, NUF2, NUFIP1, NUMA1, NUP107, NUP133, NUP153, NUP160, NUP214, NUP37, NUP42,
NUP43, NUP54, NUP93, NUP93-DT, NUTM2A-AS1, NUTM2B-AS1, NWD1, NXN, NXNL2, NXPH1, NXT2, NYAP2, OAF, OAZ3, OBP2B, OBSL1, OCEL1, OCRL, ODAD1, ODAD3, OFD1, OGA, OGDHL, OGFOD2, OGFOD3,
OGT, OLFM1, OLFM3, OPA1, OPRM1, ORC3, OSBP, OSBP2, OSBPL11, OSBPL3, OSCAR, OSGIN2, OTUD4, OTUD7A, OTUD7B, OTX1, OVOL2, OXGR1, OXR1, OXTR, P2RX6, P2RY2, P3H2-AS1, P3H3, P3H4,
P4HA2, P4HB, P4HTM, PA2G4, PABIR1, PABPC4, PABPN1, PACRGL, PACS2, PACSIN3, PADI2, PAFAH1B3, PAFAH2, PAICS, PALB2, PALLD, PALS1, PAM16, PAN3, PANK2, PANK3, PAPSS2, PAQR4, PARAIL, PARD3,
PARD6A, PARK7, PARN, PARP1, PARP2, PARPBP, PARVA, PATL1, PATL1-DT, PATZ1, PAWRP1, PAXBP1, PAXIP1, PAXIP1-DT, PBK, PCAT19, PCBD2, PCBP1-AS1, PCBP2, PCDH1, PCDH10, PCDH10-DT, PCDHGA9, PCID2, PCLAF,
PCMT1, PCMTD1, PCMTD2, PCNT, PCNX2, PCSK1, PCYT1A, PDAP1, PDCD2, PDCD6, PDCL3, PDE11A, PDE4C, PDE4D, PDE6D, PDGFA, PDGFB, PDGFC, PDHA1, PDHX, PDIA4, PDIA6, PDIK1L, PDK1, PDLIM3,
PDP1, PDPR, PDPR2P, PDRG1, PDS5A, PDXDC1, PDYN-AS1, PDZD4, PEDS1, PEDS1-UBE2V1, PEMT, PES1, PET117, PEX1, PEX11B, PEX13, PEX3, PEX39, PEX5L, PFAS, PFDN4, PFKFB2, PFKFB3, PFKFB3-AS1, PFKP,
PFKP-DT, PFN2, PGAM1, PGAM5, PGAP4, PGAP6, PGBD1, PGBD4, PGBD5, PGF, PGK1, PGLS-DT, PGM3, PGM5P2, PHACTR3, PHACTR3-AS1, PHAX, PHB1, PHB2, PHC2, PHF12, PHF19, PHF20L1, PHF5A, PHF7,
PHF8, PHKA2, PHLDB1, PHLPP2, PHOSPHO1, PHRF1, PHYH, PHYKPL, PI4KA, PIBF1, PIDD1, PIERCE1, PIERCE2, PIEZO1, PIF1, PIGC, PIGK, PIGN, PIGP, PIGQ, PIGW, PIH1D1, PIH1D2, PIK3CA, PIK3CB,
PIK3IP1, PIK3R1, PIK3R2, PIK3R3, PIM1, PIMREG, PIP4P1, PIPOX, PITPNA-AS1, PITPNC1, PITPNM1, PITRM1, PITX3, PIWIL4, PJVK, PKD1, PKD1L2, PKIA, PKIG, PKM, PKNOX1, PKP2, PLA2G12A, PLA2G6, PLAG1,
PLAGL1, PLAGL2, PLAU, PLBD2, PLCB2, PLCD3, PLD1, PLD2, PLEC, PLEK2, PLEKHA3, PLEKHA8, PLEKHF2, PLEKHG2, PLEKHG4, PLEKHG5, PLEKHM2, PLEKHM3, PLK1, PLOD2, PLPBP, PLPP6, PLS1, PLSCR1, PLSCR3,
PLTP, PLXNA3, PLXNB1, PM20D2, PMS2P4, PNKD, PNN, PNN-AS1, PNPLA4, PNPLA6, POFUT1, POGLUT1, POGLUT3, POLA1, POLA2, POLD1, POLDIP3, POLE, POLE3, POLE4, POLG, POLG-DT, POLN, POLR1B, POLR1C,
POLR1G, POLR1HASP, POLR2B, POLR2E, POLR2H, POLR2L, POLR3B, POLR3C, POLR3G, POLR3H, POM121L2, PON3, POP1, POP4, POP7, POR, POT1, POU2F1, POU2F2, POU6F1, PPA2, PPAN, PPAT, PPCDC, PPFIA3,
PPFIBP2, PPHLN1, PPIB, PPID, PPIE, PPIF, PPIH, PPIL3, PPIL6, PPIP5K2, PPM1B, PPM1D, PPM1E, PPM1G, PPM1L, PPME1, PPOX, PPP1CC, PPP1R10, PPP1R12A, PPP1R13L, PPP1R15A, PPP1R16A, PPP1R2, PPP1R21,
PPP1R36, PPP1R37, PPP1R3D, PPP1R3E, PPP1R42, PPP1R9B, PPP2R3A, PPP3CB, PPP3CB-AS1, PPP3R1, PPP4R3B, PPP4R3B-DT, PPP4R4, PPP5D1P, PPP6C, PPP6R1, PPT1, PPWD1, PRAF2, PRAME, PRAME-AS, PRC1, PRDM1, PRDM15, PRDM4,
PRDM6, PRDX1, PRDX4, PRELID2, PREPL, PREX1, PREX2, PRH1, PRH1-PRR4, PRICKLE1, PRICKLE3, PRKAB1, PRKAB2, PRKAG1, PRKAG2, PRKAR1A, PRKAR1B, PRKAR1B-AS1, PRKAR2B, PRKCD, PRKCI, PRKCSH, PRKDC, PRKG1-AS1, PRKRA,
PRKRIP1, PRLHR, PRMT2IP, PRNP, PROSER1, PROSER2, PRPF18, PRPF19, PRPF31, PRPF38A, PRPF38B, PRPF4, PRPF40B, PRPF8, PRPSAP1, PRR15, PRR25, PRR4, PRR7, PRRC2A, PRRG2, PRSS27, PRSS35, PRSS56, PRTG,
PRUNE2, PRXL2B, PSCA, PSD3, PSG1, PSIP1, PSKH1, PSMA6, PSMA7, PSMB6, PSMB7, PSMC2, PSMC5, PSMD10, PSMD13, PSMD2, PSMD3, PSMD5, PSMD6, PSMD9, PSME1, PSMF1, PSMG1, PSMG2, PSMG3,
PSMG3-AS1, PSPH, PSTK, PTAFR, PTBP1, PTBP3, PTCD1, PTDSS1, PTDSS2, PTEN, PTGES3, PTGR2, PTGR3, PTGS2, PTK2B, PTMS, PTOV1, PTOV1-AS1, PTP4A2, PTPMT1, PTPN1, PTPN18, PTPN21, PTPN4, PTPRB,
PTPRG, PTPRG-AS1, PTPRN, PTPRN2, PTRH1, PTRH2, PUF60, PUM3, PURA, PURB, PURG, PUS10, PVT1, PXK, PXMP2, PXN-AS1, PXT1, PYCR2, PYGB, PYGO1, PYGO2, PYROXD1, PYURF, QRICH1, QSER1,
QSOX2, QTRT1, R3HDM1, R3HDM2, R3HDM2-DT, RAB11A, RAB11FIP4, RAB18, RAB1B, RAB22A, RAB2B, RAB33B, RAB33B-AS1, RAB35-AS1, RAB39A, RAB39B, RAB3C, RAB40B, RAB42, RAB5C, RAB6A, RAB7A, RABAC1, RABEP2, RABEPK,
RABGAP1, RABGAP1L, RABGGTA, RACGAP1, RAD23A, RAD23B, RAD51AP1, RAD51D, RAD54B, RAD9B, RAI1, RALBP1, RALGAPB, RALGDS, RALY, RAMAC, RAMP2, RAMP2-AS1, RANBP1, RANBP6, RANBP9, RAP1GDS1, RAP2C, RAP2C-AS1, RAPGEF1,
RAPGEF6, RARG, RARS1, RARS2, RASA2, RASAL1, RASGEF1B, RASGRF1, RASSF5, RBAK, RBAK-RBAKDN, RBBP4, RBBP5, RBBP8, RBBP9, RBFA, RBFOX2, RBM15, RBM17, RBM18, RBM20, RBM26, RBM26-AS1, RBM28, RBM39,
RBM42, RBM45, RBM47, RBM48, RBM4B, RBM7, RBM8A, RBMS3, RBPJ, RBPMS, RBSN, RC3H2, RCAN2, RCAN2-DT, RCBTB1, RCBTB2, RCC1, RCCD1, RCN1, RCOR2, RCOR3, RELA, RELCH, RELT, REPIN1,
REPS1, REPS2, RERE, RESF1, REST, REV1, REV3L, REX1BD, REXO4, REXO5, RFC1, RFC3, RFC5, RFTN1, RFWD3, RFX1, RFX2, RFXANK, RGMA, RGS5, RGS6, RHBDD3, RHBG, RHOA, RHOBTB2,
RHOC, RHOF, RHOT2, RIBC1, RIBC2, RIC8B, RICTOR, RIDA, RIF1, RILP, RILPL1, RIMKLA, RIMKLB, RIMS2, RIMS3, RING1, RINT1, RIOK1, RIPK2, RIPOR1, RIPOR2, RITA1, RLIG1, RMDN1, RMI1,
RMND5B, RMP24, RMP64, RN7SKP92, RN7SL79P, RN7SL832P, RNA5S12, RNA5SP146, RNA5SP155, RNA5SP174, RNA5SP283, RNA5SP530, RNA5SP60, RNASE4, RNASEH1, RNASEH1-DT, RNASEH2C, RNASEK, RNASEK-C17orf49, RND3, RNF10, RNF115, RNF121, RNF135, RNF139,
RNF139-DT, RNF14, RNF141, RNF144B, RNF145, RNF157-AS1, RNF166, RNF167, RNF182, RNF185, RNF19A, RNF20, RNF212, RNF213, RNF213-AS1, RNF216, RNF220, RNF227, RNF38, RNF43, RNF44, RNF6, RNF7, RNGTT, RNMT,
RNPC3, RNPC3-DT, RNPS1, RNU11, RNU12, RNU4-41P, RNU6-1, RNU6-304P, RNU6-397P, RNU6-592P, RNU6-9, RNU6-925P, RNU7-27P, RNVU1-14, RNVU1-2, ROBO4, ROCK1P1, ROGDI, ROPN1L, RP9, RPA1, RPA3, RPE, RPGR, RPGRIP1L,
RPH3A, RPH3AL, RPIA, RPL10, RPL10A, RPL12, RPL13P5, RPL15, RPL17, RPL17-C18orf32, RPL18, RPL19, RPL23, RPL23A, RPL23AP79, RPL24, RPL26, RPL27A, RPL29, RPL32, RPL32P3, RPL35, RPL35A, RPL36, RPL37,
RPL4, RPL5, RPL5P24, RPL7A, RPLP0, RPLP2, RPN2, RPP21, RPP25L, RPP30, RPP38, RPP38-DT, RPPH1, RPRD1A, RPRD1B, RPS11, RPS13, RPS15, RPS15A, RPS17, RPS18, RPS19, RPS2, RPS20, RPS27,
RPS28, RPS29, RPS29P25, RPS3A, RPS6, RPS6KB1, RPS7, RPS9, RPUSD3, RRAGA, RRAGC-DT, RRAS2, RRM1, RRM2B, RRP1, RRP12, RRP15, RRP7A, RRP8, RSAD2, RSBN1, RSL24D1, RSPH3, RSRC2, RTEL1,
RTEL1-TNFRSF6B, RTF2, RTKN, RTL8B, RTN4, RTTN, RUBCNL, RUNDC3A, RUNX1T1, RUSC2, RUVBL1, RWDD1, RWDD3, RWDD4, RXFP4, RXRA, RXRB, S100A10, S100A11, S100A2, S100A3, S100A4, SAAL1, SACM1L, SAE1,
SAMD11, SAMD13, SAMD4B, SAMD8, SAMHD1, SAP18, SAP30, SAP30-DT, SAR1A, SAR1B, SARAF, SASS6, SATB2, SAXO1, SAXO4, SBF1, SBF2, SBNO1, SBNO1-AS1, SCAF1, SCAF11, SCAF8, SCAMP1, SCAMP1-AS1, SCAMP3,
SCAMP5, SCAND1, SCAP, SCARB1, SCARB2, SCCPDH, SCG2, SCG3, SCGN, SCMH1-DT, SCML1, SCN5A, SCNN1A, SCNN1G, SCO1, SCO2, SCP2, SCRIB, SCRT1, SCYL2, SDAD1, SDC4, SDE2, SDF2L1, SDF4,
SDHAF4, SDHAP4, SDR39U1, SEC11A, SEC13, SEC14L1, SEC14L2, SEC22B, SEC22C, SEC23B, SEC23IP, SEC61A1, SEC61A2, SEC61B, SEC61G, SEC61G-DT, SEC62, SEC63, SEH1L, SELENOH, SELENOS, SELENOW, SEMA3C, SEMA5B, SENP5,
SENP7, SEPTIN1, SEPTIN10, SEPTIN7, SEPTIN7-DT, SERBP1, SERPINA10, SERPINA3, SERPINB1, SERPINB6, SERPINH1, SERTAD2, SETD1B, SETD2, SETD5, SETDB2, SEZ6, SEZ6L2, SF1, SF3A3, SF3B6, SFI1, SFR1, SFSWAP, SFT2D3,
SFTPC, SGMS1, SGO1, SGSM1, SGSM2, SH2B1, SH2D6, SH3BGR, SH3BGRL, SH3GL1, SH3GLB1, SH3PXD2A, SH3TC2, SH3TC2-DT, SHARPIN, SHB, SHC1, SHCBP1L, SHF, SHLD2, SHPRH, SHQ1, SHROOM3, SIAE, SIDT1,
SIGIRR, SIGLEC15, SIKE1, SIL1, SIM1, SIMC1, SINHCAF, SIPA1L1, SIRT2, SIRT3, SIRT5, SKA3, SKIC2, SKIL, SKOR1, SKOR2, SLBP, SLC11A2, SLC12A1, SLC12A2, SLC12A2-DT, SLC12A8, SLC12A9, SLC13A3, SLC15A4,
SLC16A5, SLC17A6, SLC18B1, SLC1A5, SLC1A6, SLC20A2, SLC22A23, SLC24A1, SLC25A11, SLC25A16, SLC25A24, SLC25A26, SLC25A28, SLC25A33, SLC25A4, SLC25A40, SLC25A45, SLC26A2, SLC27A2, SLC27A5, SLC2A4, SLC2A4RG, SLC2A8, SLC33A1, SLC33A2,
SLC35A3, SLC35A5, SLC35B1, SLC35B4, SLC35C1, SLC35E1, SLC35E2B, SLC35E4, SLC35F2, SLC35F3, SLC35F5, SLC36A4, SLC37A2, SLC37A4, SLC38A1, SLC38A2, SLC38A2-AS1, SLC38A4-AS1, SLC38A8, SLC39A1, SLC39A13, SLC39A3, SLC39A6, SLC39A7, SLC39A9,
SLC3A2, SLC40A1, SLC41A2, SLC41A3, SLC41A3-AS1, SLC43A2, SLC44A1, SLC44A2, SLC48A1, SLC4A8, SLC4A8-AS1, SLC5A3, SLC5A6, SLC66A1, SLC6A6, SLC71A1, SLC71A2, SLC71A3P, SLC7A1, SLC7A7, SLC8A2, SLC9A3-OT1, SLC9A7, SLC9B2, SLCO2A1,
SLCO3A1, SLMAP, SLU7, SLURP1, SLX4, SLX4IP, SLX9, SMAD7, SMARCA5, SMARCAD1, SMARCAD1-DT, SMARCAL1, SMARCC1, SMARCD2, SMARCD3, SMC1A, SMC1B, SMC4, SMC5, SMCHD1, SMDT1, SMG1P1, SMG5, SMG7, SMG7-AS1,
SMG8, SMIM10L1, SMIM19, SMIM26, SMIM30, SMKR1, SMNDC1, SMPD2, SMPD3, SMUG1, SMYD2, SMYD3, SMYD4, SNAP25-AS1, SNAP29, SNAP47, SNAPC2, SNAPC3, SNAPC5, SNF8, SNHG11, SNHG16, SNHG19, SNHG25, SNHG28,
SNHG3, SNHG31, SNORA13, SNORA21, SNORA50C, SNORA59A, SNORA78, SNORD104, SNORD115-15, SNORD12C, SNORD2, SNORD3J, SNORD42B, SNORD54, SNORD58B, SNORD60, SNRNP200, SNRNP27, SNRNP70, SNRPA, SNRPB, SNRPC, SNRPF, SNRPF-DT, SNRPG,
SNTB2, SNTG1, SNU13, SNX10, SNX11, SNX12, SNX15, SNX17, SNX18, SNX19, SNX21, SNX25P1, SNX27, SNX33, SNX5, SNX8, SOCS2, SOCS3, SOCS4, SOD2, SORD, SORT1, SOS1, SOS2, SOWAHC,
SOX14, SOX18, SOX2-OT, SOX6, SP2, SP3, SP5, SP7, SP8, SP9, SPA17, SPACA5, SPACA6, SPAG1, SPAG16, SPAG4, SPAG8, SPATA17, SPATA33, SPATA4, SPC25, SPDL1, SPECC1L, SPG21, SPHK1,
SPHK2, SPICP4, SPIN1, SPINK2, SPINT1, SPINT2, SPIRE2, SPNS1, SPOPL, SPPL2A, SPRTN, SPRYD3, SPTBN1, SPTBN4, SPTLC1, SPTLC2, SPTSSA, SPTY2D1, SQSTM1, SRBD1, SRCAP, SRCIN1, SREBF2, SREK1, SREK1IP1,
SRF, SRGAP3, SRI, SRP14-DT, SRP19, SRPK2, SRPRA, SRRD, SRRM1, SRRM3, SRRM5, SRRT, SRSF10, SRSF11, SRSF2, SRSF5, SRSF7, SS18, SS18L1, SSBP1, SSBP3P5, SSBP4, SSH2, SSNA1, SSPN,
SSR1, SSR2, SSR4, SSR4P1, SSTR5, SSTR5-AS1, SSU72, SSU72-AS1, SSUH2, ST3GAL6, ST6GAL2, STAG1, STAG1-DT, STAG3L3, STAG3L4, STAG3L5P, STAMBPL1, STARD10, STARD3NL, STEAP1, STK11IP, STK16, STK17A, STK25, STK26,
STK32C, STK35, STK38L, STMN3, STMP1, STOML1, STOML2, STON2, STOX2, STPG1, STRADA, STRBP, STRIP1, STRN, STRN4, STX16, STX16-NPEPL1, STX17, STX18, STX18-AS1, STX6, STX8, STXBP1, STXBP3, STXBP4,
STXBP5, STXBP5-AS1, STXBP5L, STYXL1, SUCLG1, SUCLG2, SUCLG2-DT, SUGCT, SUGP1, SUGP2, SUGT1, SUGT1-DT, SULF2, SUPT16H, SUPT4H1, SUPT5H, SURF1, SURF2, SUSD6, SUV39H2, SVIP, SVOP, SYCE3, SYK, SYN1,
SYNDIG1L, SYNE1, SYNGR2, SYNGR4, SYNJ1, SYP, SYT14, SYT4, SYT5, SYT7, SYT8, SZRD1, TAB2, TAB3, TACC1, TACC2, TACO1, TADA1, TADA2B, TADA3, TAF13, TAF15, TAF1B, TAF3, TAF4,
TAF6L, TAF7, TAFA2, TAMM41, TANC1, TANK, TAOK1, TARDBP, TARS2, TAS1R1, TASOR2, TASP1, TATDN1, TATDN3, TAX1BP3, TBC1D13, TBC1D14, TBC1D17, TBC1D19, TBC1D2, TBC1D5, TBC1D8, TBCCD1, TBL1XR1, TBL3,
TBPL1, TBR1, TBX18, TBX2, TBX22, TBXAS1, TBXT, TCAF1, TCAM1P, TCEA1, TCEA2, TCEAL1, TCEANC2, TCF19, TCF3, TCF4, TCF7, TCF7L2, TCP11L1, TCP11L2, TCTA, TCTN1, TDH, TDH-AS1, TDP1,
TDP2, TDRKH, TEAD1, TECPR1, TEF, TEFM, TEKT3, Telomerase-vert, TENT2, TENT4A, TEP1, TERC, TESMIN, TEX261, TEX9, TFAM, TFAP2A, TFAP2C, TFAP4, TFE3, TFG, TFIP11, TFIP11-DT, TFPI2, TFPT,
TFRC, TGDS, TGFBR2, TGIF1, TGOLN2, TGS1, THADA, THAP1, THAP10, THAP2, THAP3, THAP4, THAP7, THAP7-AS1, THAP8, THBS1, THBS4-AS1, THEM4, THEM6, THOC3, THOP1, THTPA, THUMPD1, THUMPD3, THUMPD3-AS1,
TIA1, TICAM1, TIGD1, TIGD5, TIGD6, TIMM10, TIMM10B, TIMM17A, TIMM22, TIMM29, TIMM9, TIMMDC1, TIMP1, TINAGL1, TIPARP, TIPIN, TJP3, TK2, TKFC, TLCD3B, TLE1, TLE1-DT, TLE3, TLE4, TLE6,
TLK1, TLK2, TM2D3, TM4SF19-AS1, TM7SF2, TM7SF3, TMA16, TMBIM4, TMCO1, TMED2, TMED3, TMED7, TMED7-TICAM2, TMED9, TMEM101, TMEM105, TMEM107, TMEM11, TMEM11-DT, TMEM127, TMEM129, TMEM131, TMEM143, TMEM144, TMEM145,
TMEM14A, TMEM14C, TMEM150A, TMEM170B, TMEM177, TMEM18, TMEM181, TMEM183A, TMEM187, TMEM198, TMEM198B, TMEM209, TMEM222, TMEM230, TMEM242, TMEM245, TMEM250, TMEM255B, TMEM258, TMEM259, TMEM260, TMEM266, TMEM268, TMEM39A, TMEM41A,
TMEM41B, TMEM43, TMEM45A, TMEM50B, TMEM51, TMEM51-AS1, TMEM59, TMEM60, TMEM63A, TMEM63C, TMEM68, TMEM69, TMEM70, TMEM79, TMEM82, TMF1, TMPO, TMPOP2, TMSB10, TNFAIP2, TNFAIP3, TNFAIP8, TNFRSF19, TNFRSF1A, TNFSF13,
TNIP2, TNK2, TNNC2, TNNI3, TNPO1, TNRC6A, TNS2-AS1, TNS3, TNS4, TOB1, TOE1, TOMM22, TONSL, TOP3B, TOP6BL, TOR1A, TOR1AIP1, TOX4, TP53, TP53I13, TP53I3, TP53INP1, TPCN1, TPCN2, TPD52L1,
TPD52L2, TPGS1, TPH2, TPPP, TPRA1, TPRN, TRA2A, TRABD2B, TRAF3IP2-AS1, TRAF4, TRAF5, TRAF7, TRAP1, TRAPPC1, TRAPPC10, TRAPPC11, TRAPPC13, TRAPPC14, TRAPPC2, TRAPPC2B, TRAPPC8, TRAPPC9, TRDMT1, TRERF1, TREX2,
TRGV2, TRGV7, TRGV9, TRIAP1, TRIB2, TRIM13, TRIM24, TRIM25, TRIM26, TRIM32, TRIM33, TRIM35, TRIM37, TRIM67, TRIM8, TRIM9, TRIP10, TRIP4, TRIT1, TRMT11, TRMT13, TRMT2A, TRMT61A, TRMT61B, TRNP1,
TROAP, TRPC7, TRPM6, TRPV3, TRUB1, TRUB2, TSC22D1, TSC22D3, TSEN15, TSEN54, TSGA10, TSKU, TSKU-AS1, TSLIG1, TSLIG3B, TSN, TSPAN10, TSPAN4, TSPAN9, TSPYL1, TSPYL2, TSPYL4, TSPYL5, TSR1, TSR2,
TSSC4, TSTD1, TTC14, TTC14-DT, TTC16, TTC21A, TTC21B, TTC23, TTC23L, TTC23L-AS1, TTC29, TTC3, TTC32, TTC39C, TTC4, TTC7A, TTI1, TTLL11, TTLL3, TTLL5, TTYH2, TUBA1A, TUBA1B, TUBA1C, TUBA3FP,
TUBD1, TUBGCP3, TUBGCP5, TUBGCP6, TUFM, TUT1, TVP23B, TXLNA, TXLNG, TXNDC15, TXNDC5, TXNDC9, TXNIP, TXNL1, TXNL4A, TXNRD1, TXNRD2, TXNRD3, TYK2, TYMP, TYMS, TYW1, TYW1B, TYW5, TZMP1,
U2AF2, U2SURP, U2SURP-AS1, U47924.2, UBA1, UBA52, UBAC2, UBAC2-AS1, UBAP2L, UBB, UBE2A, UBE2B, UBE2D1, UBE2D2, UBE2D3, UBE2E1, UBE2E2, UBE2E2-DT, UBE2E3, UBE2F, UBE2F-SCLY, UBE2I, UBE2J1, UBE2J2, UBE2M,
UBE2N, UBE2Q1, UBE2V1P4, UBE2Z, UBE3A, UBE3B, UBE3D, UBFD1, UBIAD1, UBN1, UBOX5, UBQLN1, UBQLN1-AS1, UBR1, UBR3, UBTD1, UBXN1, UBXN10, UBXN2A, UBXN2B, UBXN6, UCHL3, UFC1, UFD1, UFD1-AS1,
UFL1, UGDH, UGDH-AS1, UGGT2, UGT8, UHRF2, UIMC1, ULBP3, ULK4, UMAD1, UMPS, UNC119, UNC119B, UNC13A, UNC45A, UNC5B, UNC80, UPF3A, UPF3B, UQCC1, UQCC5, UQCC6, UQCRH, URB2, URGCP,
UROS, USE1, USP11, USP15, USP22, USP27X, USP27X-DT, USP3, USP30, USP31, USP32, USP38, USP38-DT, USP39, USP4, USP40, USP45, USP47, USP53, USP54, USP6NL-AS1, USP9X, USPL1, UTP11, UTP3,
UVRAG, UVSSA, UXT, UXT-AS1, VAC14, VAMP2, VCF2, VCPKMT, VDAC3, VEZF1, VEZT, VGF, VGLL4, VHL, VIP, VIPAS39, VMP1, VPS13D, VPS25, VPS26C, VPS28, VPS29, VPS33A, VPS35L, VPS36,
VPS37B, VPS45, VPS51, VPS53, VPS54, VPS9D1, VRK1, VSIG10, VSNL1, VTI1B, VTN, VTRNA1-1, VTRNA1-3, VWA8, VWA8-AS1, VWC2L, WARS2, WARS2-AS1, WASF2, WASF3, WASHC2A, WASHC4, WASHC5, WASL, WASL-DT,
WBP1, WDFY1, WDHD1, WDPCP, WDR1, WDR11, WDR11-DT, WDR12, WDR17, WDR19, WDR20, WDR24, WDR27, WDR31, WDR33, WDR35, WDR35-DT, WDR36, WDR37, WDR4, WDR43, WDR44, WDR45B, WDR53, WDR54,
WDR55, WDR59, WDR6, WDR62, WDR73, WDR77, WDR81, WDR90, WDR91, WEE1, WEE2-AS1, WLS, WNT3, WNT5B, WNT6, WRAP53, WRAP73, WRN, WRNIP1, WSB1, WSCD1, WTAP, WWC1, WWC2, WWOX,
WWP2, XKR9, XKRX, XNDC1N, XPC, XPNPEP1, XPO4, XPOTP1, XRCC5, XRN1, XTBD1, YAF2, YAP1, YBEY, YBX1, YBX1P7, YBX2, YES1, YIPF2, YIPF3, YIPF4, YIPF5, YIPF6, YIPF7, YJU2,
YJU2B, YOD1, YPEL5, YTHDF1, YWHAG, YWHAQ, YY1, YY1AP1, Y_RNA, Z93241.1, ZBBX, ZBED11, ZBED5, ZBED5-AS1, ZBED6, ZBED8L, ZBTB1, ZBTB12, ZBTB16, ZBTB18, ZBTB21, ZBTB22, ZBTB25, ZBTB35, ZBTB38,
ZBTB4, ZBTB42, ZBTB45, ZBTB6, ZBTB7A, ZC3H11A, ZC3H12A, ZC3H4, ZC3H6, ZC3H7A, ZC3HAV1, ZC3HC1, ZCCHC10, ZCCHC14, ZCCHC2, ZCCHC4, ZCWPW1, ZCWPW2, ZDHHC21, ZDHHC23, ZDHHC24, ZDHHC4, ZDHHC5, ZDHHC8BP, ZEB1,
ZEB1-AS1, ZER1, ZFAND2A, ZFAND2A-DT, ZFAND2B, ZFAND3, ZFAND3-DT, ZFAND4, ZFAND5, ZFAND6, ZFAS1, ZFC3H1, ZFHX2, ZFP1, ZFP30, ZFP36L1, ZFP37, ZFP62, ZFP64, ZFP69B, ZFP91, ZFPL1, ZFPM2, ZFYVE1, ZGRF1,
ZHX2, ZIC1, ZIC2, ZIC3, ZIC4, ZKSCAN2, ZKSCAN2-DT, ZKSCAN4, ZKSCAN5, ZKSCAN8, ZMIZ1, ZMPSTE24, ZMYM3, ZMYM4, ZMYND15, ZMYND8, ZNF12, ZNF136, ZNF140, ZNF143, ZNF143-AS1, ZNF16, ZNF165, ZNF182, ZNF185,
ZNF189, ZNF195, ZNF205, ZNF213-AS1, ZNF217, ZNF219, ZNF227, ZNF23, ZNF232, ZNF232-AS1, ZNF233, ZNF25, ZNF25-DT, ZNF250, ZNF260, ZNF263, ZNF276, ZNF284, ZNF286A, ZNF286B, ZNF292, ZNF296, ZNF3, ZNF300, ZNF302,
ZNF317, ZNF337, ZNF337-AS1, ZNF341-AS1, ZNF343, ZNF345, ZNF346, ZNF350, ZNF354B, ZNF354C, ZNF383, ZNF385A, ZNF391, ZNF408, ZNF41, ZNF410, ZNF414, ZNF416, ZNF419, ZNF420, ZNF436-AS1, ZNF444, ZNF446, ZNF451, ZNF460-AS1,
ZNF461, ZNF48, ZNF484, ZNF488, ZNF496, ZNF497, ZNF501, ZNF503, ZNF512B, ZNF516, ZNF516-AS1, ZNF519, ZNF524, ZNF526, ZNF527, ZNF547, ZNF549, ZNF559, ZNF559-ZNF177, ZNF566, ZNF566-AS1, ZNF568, ZNF569, ZNF57, ZNF570,
ZNF573, ZNF576, ZNF579, ZNF580, ZNF581, ZNF584, ZNF585B, ZNF587B, ZNF589, ZNF593, ZNF595, ZNF596, ZNF597, ZNF609, ZNF613, ZNF614, ZNF615, ZNF620, ZNF621, ZNF624, ZNF629, ZNF639, ZNF646, ZNF649, ZNF652,
ZNF652-AS1, ZNF654, ZNF655, ZNF664, ZNF668, ZNF669, ZNF688, ZNF689, ZNF697, ZNF703, ZNF706, ZNF747, ZNF747-DT, ZNF76, ZNF764, ZNF765, ZNF767P, ZNF768, ZNF770, ZNF771, ZNF773, ZNF774, ZNF775, ZNF782, ZNF783,
ZNF787, ZNF789, ZNF79, ZNF790, ZNF793, ZNF793-AS1, ZNF799, ZNF800, ZNF805, ZNF821, ZNF827, ZNF829, ZNF830, ZNF833P, ZNF839, ZNF845, ZNF850, ZNF850-DT, ZNF862, ZNF892, ZNFX1, ZNG1E, ZNRD2, ZRANB2-DT, ZRANB3,
ZSCAN16-AS1, ZSCAN20, ZSCAN26, ZSCAN9, ZSWIM6, ZW10, ZWILCH, ZYG11A, ZYG11B, ZZZ3
